Compounds and their targets, DGIdb
Organism: Homo sapiens
Each line gives the genes, then the name.

AR (DTC) -> DITIOCARB SODIUM
AR (DTC) -> BATILOL
AR (DTC) -> (R)-NIPHATENONE B
AR (DTC) -> FLUTOLANIL
AR (DTC) -> TRICHLOROMONOFLUOROMETHANE
AR (DTC) -> BIAPENEM
AR (DTC) -> GRAMICIDIN S
AR (DTC) -> FLUROGESTONE ACETATE
AR (DTC) -> TROPOLONE
AR (DTC) -> FLUFENOXURON
AR (DTC) -> FANDOSENTAN POTASSIUM
AR (DTC) -> THIOACETAZONE
AR (DTC) -> UNOPROSTONE ISOPROPYL
AR (DTC) -> TOFISOPAM
AR (DTC) -> DEXAMETHASONE VALARATE
AR (DTC) -> ARANIDIPINE
AR (DTC) -> DINOTERB
AR (DTC) -> DICHLOROTRIPHENYLBISMUTHANE
AR (DTC) -> OXYFLUORFEN
AR (DTC) -> (R)-NIPHATENONE A
AR (DTC) -> CALCIUM PANTOTHENATE
AR (DTC) -> ETOCRYLENE
AR (DTC) -> NITROSCANATE
AR (DTC) -> PYRROLNITRIN
AR (DTC) -> CETALKONIUM CHLORIDE
AR (DTC) -> SULFAQUINOXALINE
AR (DTC) -> DIMETHISOQUIN HYDROCHLORIDE
AR (DTC) -> CLOSTEBOL
AR (DTC) -> INGLIFORIB
AR (DTC) -> QUININE ETHYLCARBONATE
AR (DTC) -> 4-DODECYL-PHENOL
AR (DTC) -> PENCONAZOLE
AR (DTC) -> CEFONICID SODIUM
AR (DTC) -> BROTIZOLAM
AR (DTC) -> CARBOSULFAN
AR (DTC) -> PALMATINE CHLORIDE HYDRATE
AR (DTC) -> CHLORBROMURON
AR (DTC) -> ETHOFUMESATE
AR (DTC) -> TRENBOLONE ACETATE
AR (DTC) -> DL-LACTIC ACID
